Gene list: 19962670-TableS3
Species: Homo sapiens
Database: Harmonizome dataset GeneSigDB Published Gene Signatures
Study: PMID:19962670
Link: http://genesigdb.org/genesigdb/signaturedetail.jsp?signatureId=19962670-TableS3
Set type: PubMedID
Association: gene-PubMedID associations by PubMedID of publication reporting gene signature
Measurement: association by data aggregation

Genes (319):
HELLS, NUP210, PKP3, SDR39U1, SRR, PRF1, RAB11FIP3, ZNF43, PRPF31, CDC27, U2SURP, NUFIP2, SFXN4, KCTD6, SFT2D2, DDX17, CENPO, MYO18A, MAP3K2, EPB41L4A-AS1, PIK3CD, TSEN15, TRA2A, CYP1B1, TSLIG3B,
RRP36, SOD2, SORBS1, PLCG1, UBE2D3, APH1A, ZNF677, GGA2, FSCN3, MTNAP1, TENT4B, SYNJ2BP, CSTF1, SNORD50B, NSD3, POF1B, COA1, IFI44, TMTC2, CLTB, KDELR3, MTOR, DOP1B, USP31, IL6ST,
VMP1, PPA2, EPM2A, NREP, TUT7, TSPAN5, GPATCH2L, CLIP1, CCDC69, MATCAP2, CMTM7, FRMD4A, DOP1A, METTL21A, NAXE, VPS13A, SIRT4, KLHL28, DNAJB4, CALM1, ZNF516, UBIAD1, YME1L1, NUDT13, COBLL1,
ZNF518A, CHD2, TP53RK, NEAT1, ATP6V0E1, USP32, RAB5C, U2AF1, LIN7B, SLC25A21, UBR3, SRSF8, ZBTB24, SMARCD1, SACK1A, TP53TG1, PRPF38B, RNF32, USP21, CABYR, ADAMTS12, MALAT1, SLC4A7, EIF3M, EPC1,
PTK2, ZMYM6, PAPSS2, CNOT7, FZD7, LEAP2, CYP3A4, SCAND1, CHST10, SLC22A5, ABAT, DDT, ZNF638, APOO, WSB1, KRTAP4-8, ZNF420, UVSSA, ASH1L, ZFYVE19, JMJD1C, SLC35D1, HOXA7, DUSP22, URM1,
P3H1, IL23A, FIGN, PNPO, RPS24, UNC45A, MYNN, RNGTT, PDK4, MBTPS1, DCPS, HNRNPD, MRPS34, MIPOL1, TRIM23, SHANK2, TRUB1, BLTP2, ATF2, NIPA1, MORN2, PELO, NAMPT, STIMATE, ZDHHC9,
UNC5B, EHD2, EHBP1L1, MRPL44, BBS9, ANKS6, DND1, UBA7, MYORG, ZNF786, L3MBTL3, CES2, TMEM259, AGPAT1, H2AC25, TRAK2, SNHG8, RBM38, TAF1A, SMC3, NFIC, LPCAT3, TRIOBP, PATZ1, ATXN7,
ZMYM3, CLPX, PTGS2, PDCD6, EIF3C, EXOC5, SLC33A2, DPH1, ISG15, LRRFIP1, GRM6, ZNF394, DERL1, ZNF274, LRMDA, ANKRD11, NFKBIZ, CSNK1G3, TPI1, ZNF706, DHFR, OTUD1, PLAAT3, TCF7L2, PMF1,
PIP4P1, STRN, SNORA21, CELF6, UPK3B, TMEM260, TLK1, KIZ, UFM1, C8orf82, MED27, HMGA2, ZNF493, CEP112, TRIP10, NDUFAF5, RPGRIP1L, TNRC6B, GPHN, CNOT2, FXYD3, ZNF846, PARD6B, STEAP2, CDS1,
BLTP1, CDH12P2, CENPQ, EIF4EBP1, N4BP2L2, DAGLB, SNORD60, PELI1, RNU7-45P, SORL1, KCTD12, LAT2, CORO1A, H2BC5, CPA4, LXN, SETD2, ART1, SNORA70, ELAVL1, MIR21, EGR1, ENPP4, ELAC2, CDH2,
CCDC183, CALM3, TSR1, HSCB, THRB, AFF4, JRK, KNL1, FAM222A, CACYBP, FAM156A, MED6, SDAD1, C1orf74, CYLD, ARPIN, IFT70B, CLHC1, DLG1, RNF149, ZNF207, HIPK2, AZI2, MASTL, SLC26A11,
FBXW7, CEP63, CCDC186, ESCO2, NUAK2, RBM14, TCF3, EIF3B, TBL3, NMNAT1, CTSK, JPH2, COX10, C6orf47, HNRNPA1, SAXO6, NPM1P22, CHN2, BBS1, ZFP82, TMEM131L, TTC39C, HAPSTR1, CAMKK2, HPS1,
RUNX2, TFG, TRAPPC10, METTL22, CNN3, PPP2R2C, METTL6, TNFSF9, STK17B, PPFIBP1, AIP, GRAMD1C, KCTD15, SLC25A24, PARD6G, MOSMO, CEP68, INHBC, THEMIS2
